Organism: Homo sapiens
Source: miEAA, GO Annotations indirect mature

microRNAs (17):
hsa-miR-106b-5p, hsa-miR-3689d, hsa-miR-377-5p, hsa-miR-455-3p, hsa-miR-5008-3p, hsa-miR-6086, hsa-miR-6134, hsa-miR-6499-3p, hsa-miR-6516-5p, hsa-miR-665, hsa-miR-6737-3p, hsa-miR-6807-5p, hsa-miR-6840-3p, hsa-miR-6851-5p, hsa-miR-6880-5p, hsa-miR-7157-3p, hsa-miR-7847-3p

microRNA set: dynorphin receptor activity (GO:0038048)
